# Obsessive compulsive behavior

Organism: Homo sapiens
Source: Enrichr library DisGeNET
Set type: genes associated with a disease
Resource: https://www.disgenet.org

Genes (55):
- TBL2 (transducin beta like 2)
- ESR1 (estrogen receptor 1)
- EHMT1 (euchromatic histone lysine methyltransferase 1)
- MAPT (microtubule associated protein tau)
- MED12 (mediator complex subunit 12)
- FMR1 (fragile X messenger ribonucleoprotein 1)
- TOR1A (torsin family 1 member A)
- FOXP1 (forkhead box P1)
- CYFIP1 (cytoplasmic FMR1 interacting protein 1)
- RAD21 (RAD21 cohesin complex component)
- SETD5 (SET domain containing 5)
- SCLY (selenocysteine lyase)
- POMC (proopiomelanocortin)
- KRT7 (keratin 7)
- TRIO (trio Rho guanine nucleotide exchange factor)
- GTF2IRD1 (GTF2I repeat domain containing 1)
- XK (X-linked Kx blood group antigen, Kell and VPS13A binding protein)
- TNF (tumor necrosis factor)
- COASY (Coenzyme A synthase)
- BAZ1B (bromodomain adjacent to zinc finger domain 1B)
- TTC19 (tetratricopeptide repeat domain 19)
- ADNP (activity dependent neuroprotector homeobox)
- SLC1A1 (solute carrier family 1 member 1)
- NIPBL (NIPBL cohesin loading factor)
- LIMK1 (LIM domain kinase 1)
- PPM1D (protein phosphatase, Mg2+/Mn2+ dependent 1D)
- UBE3A (ubiquitin protein ligase E3A)
- HDAC8 (histone deacetylase 8)
- RFC2 (replication factor C subunit 2)
- DRD2 (dopamine receptor D2)
- CRH (corticotropin releasing hormone)
- ELN (elastin)
- TAL1 (TAL bHLH transcription factor 1, erythroid differentiation factor)
- SEMA3E (semaphorin 3E)
- CDK20 (cyclin dependent kinase 20)
- PAH (phenylalanine hydroxylase)
- CHD7 (chromodomain helicase DNA binding protein 7)
- KMT2A (lysine methyltransferase 2A)
- AFF2 (ALF transcription elongation factor 2)
- GTF2I (general transcription factor IIi)
- NCSTN (nicastrin)
- CLIP2 (CAP-Gly domain containing linker protein 2)
- TDO2 (tryptophan 2,3-dioxygenase)
- SLC6A4 (solute carrier family 6 member 4)
- OCRL (OCRL inositol polyphosphate-5-phosphatase)
- KCTD17 (potassium channel tetramerization domain containing 17)
- GRN (granulin precursor)
- HNRNPH2 (heterogeneous nuclear ribonucleoprotein H2)
- SMC3 (structural maintenance of chromosomes 3)
- HIVEP1 (HIVEP zinc finger 1)
- SGCE (sarcoglycan epsilon)
- SLITRK1 (SLIT and NTRK like family member 1)
- TUBGCP5 (tubulin gamma complex component 5)
- SMC1A (structural maintenance of chromosomes 1A)
- DRD1 (dopamine receptor D1)
